Organism: Mus musculus
Source: DIANA-TarBase v9

Targets supported by HITS-CLIP (10):
Cenpc1, Eef2, Gimap4, Ints8, Itpripl2, Mknk2, Nsd3, Prpf8, Slc38a2, Vasp

Targets supported by Other (1):
- Rtl1 (retrotransposon Gaglike 1)

microRNA: mmu-miR-433-5p
